sphingosine N-acyltransferase activity (GO:0050291)
Danio rerio, FishEnrichr library GO Molecular Function 2018

Set type: genes annotated to a Gene Ontology molecular function

Genes (9):
cers1, cers2a, cers2b, cers3a, cers3b, cers4a, cers4b, cers5, cers6
